GO0010243 response to organic nitrogen
Homo sapiens, miEAA, miRWalk GO mature

microRNAs (149):
- hsa-let-7b-5p
- hsa-miR-15a-5p
- hsa-miR-505-5p
- hsa-miR-26a-5p
- hsa-miR-92b-3p
- hsa-miR-205-5p
- hsa-miR-193b-3p
- hsa-miR-18a-5p
- hsa-miR-361-5p
- hsa-miR-654-3p
- hsa-miR-143-3p
- hsa-miR-19b-1-5p
- hsa-miR-338-3p
- hsa-miR-1229-3p
- hsa-miR-30a-5p
- hsa-miR-335-5p
- hsa-miR-877-3p
- hsa-miR-24-3p
- hsa-miR-101-3p
- hsa-miR-302a-3p
- hsa-miR-151a-3p
- hsa-miR-424-5p
- hsa-miR-122-5p
- hsa-miR-744-5p
- hsa-miR-3176
- hsa-miR-657
- hsa-miR-423-3p
- hsa-miR-208a-3p
- hsa-miR-15b-5p
- hsa-miR-342-5p
- hsa-miR-519d-3p
- hsa-miR-519a-3p
- hsa-miR-9-5p
- hsa-miR-145-5p
- hsa-miR-372-3p
- hsa-miR-222-3p
- hsa-miR-340-3p
- hsa-miR-103a-3p
- hsa-miR-1301-3p
- hsa-miR-19b-3p
- hsa-miR-21-5p
- hsa-miR-19a-3p
- hsa-miR-99a-5p
- hsa-miR-18a-3p
- hsa-miR-132-3p
- hsa-miR-215-5p
- hsa-miR-449c-5p
- hsa-miR-374b-5p
- hsa-miR-320a-3p
- hsa-miR-107
- hsa-miR-503-5p
- hsa-miR-141-3p
- hsa-miR-299-5p
- hsa-miR-182-5p
- hsa-miR-197-3p
- hsa-miR-28-5p
- hsa-miR-320c
- hsa-miR-204-5p
- hsa-miR-128-3p
- hsa-miR-186-5p
- hsa-miR-149-5p
- hsa-miR-34b-3p
- hsa-miR-208b-3p
- hsa-miR-744-3p
- hsa-let-7f-5p
- hsa-miR-185-5p
- hsa-miR-302c-3p
- hsa-miR-550a-5p
- hsa-miR-146b-5p
- hsa-miR-423-5p
- hsa-miR-708-5p
- hsa-miR-23b-3p
- hsa-let-7e-5p
- hsa-miR-652-3p
- hsa-miR-1-3p
- hsa-miR-191-5p
- hsa-miR-16-1-3p
- hsa-miR-449a
- hsa-miR-183-5p
- hsa-let-7a-5p
- hsa-miR-93-3p
- hsa-miR-20a-5p
- hsa-miR-16-5p
- hsa-miR-760
- hsa-miR-96-5p
- hsa-miR-193a-5p
- hsa-miR-298
- hsa-miR-192-5p
- hsa-miR-7-5p
- hsa-miR-196a-5p
- hsa-miR-181a-5p
- hsa-miR-224-5p
- hsa-miR-572
- hsa-miR-484
- hsa-miR-20b-5p
- hsa-miR-455-3p
- hsa-miR-22-3p
- hsa-miR-766-3p
- hsa-miR-196b-5p
- hsa-miR-365a-3p
- hsa-miR-769-3p
- hsa-miR-345-5p
- hsa-miR-520a-3p
- hsa-miR-615-3p
- hsa-let-7b
- hsa-let-7c-5p
- hsa-miR-124-3p
- hsa-miR-99b-3p
- hsa-miR-363-3p
- hsa-miR-34a-5p
- hsa-miR-106b-5p
- hsa-miR-1908-5p
- hsa-miR-3934-5p
- hsa-miR-17-5p
- hsa-miR-296-5p
- hsa-miR-17-3p
- hsa-miR-520b-3p
- hsa-miR-26b-5p
- hsa-miR-1914-3p
- hsa-miR-125a-5p
- hsa-miR-137-3p
- hsa-miR-98-5p
- hsa-miR-125b-5p
- hsa-miR-519b-3p
- hsa-miR-93-5p
- hsa-miR-375-3p
- hsa-miR-100-5p
- hsa-miR-519c-3p
- hsa-miR-942-5p
- hsa-miR-106a-5p
- hsa-miR-155-5p
- hsa-miR-195-5p
- hsa-miR-378a-5p
- hsa-miR-30b-5p
- hsa-miR-519e-3p
- hsa-miR-296-3p
- hsa-miR-10a-5p
- hsa-miR-1260b
- hsa-miR-10b-5p
- hsa-miR-92a-3p
- hsa-miR-30c-5p
- hsa-miR-30d-5p
- hsa-miR-1226-3p
- hsa-miR-425-5p
- hsa-miR-146a-5p
- hsa-miR-28-3p
- hsa-miR-639
- hsa-miR-515-3p
- hsa-miR-520h
